Transcription factor: ZNF716 (zinc finger protein 716)
Species: Homo sapiens
Database: ChEA3 tissue library, prostate
Content: genes co-expressed with the factor in samples of this tissue

Co-expressed genes (300):
AK7, RP11-644F5.10, MORN3, ATP1A4, RP11-74M13.4, JAKMIP2, RP11-153I24.5, ZNF681, ZNF713, CA14, GLRA3, IDO2, RBM22P2, RP11-77H9.1, ZNF208, MEFV, CFAP221, HNF1A, RP11-111M22.2, GABPB2, RP11-58E21.1, NLRP12, CYP3A43, TLCD3B, SV2A,
USHBP1, TMPRSS12, CCDC144CP, AC008565.1, ZC3H12D, TCEANC2, ZNF556, MGAT4C, AVPR1A, MYO15A, PGA3, ZNF492, P2RX5-TAX1BP3, PCDHA10, ELMOD1, CTC-539A10.7, ANKRD45, AC131263.1, ACBD7, WDR31, CFAP97D1, MYT1L, GPALPP1, TRIM73, ZBTB8B,
LRRC74B, IMPG2, KIF6, RP11-124D2.7, TMEM213, NUGGC, TMEM266, CCR4, AP006285.1, AP006285.2, NANOG, NYAP2, SLC7A14, CRX, MEIOC, LRRD1, RP11-382D8.5, CNR2, ZNF273, SAG, GRM6, CTC-281F24.3, PCDHB1, ZNF101, CTCFL,
TMPRSS11BNL, SLC24A4, SLC17A7, GEMIN6, AC110926.4, LRRC57, CDC20B, SYCP1, ATP1B4, GVQW1, RP11-346I3.2, CHRNA7, RNFT2, TRIM72, DNAAF1, LCTL, AC156455.2, CA5A, ZNF396, C5AR2, IRAK1BP1, SLC52A1, SLC16A7, KLHL33, TMEM78,
RPP14, PPP5D1P, ZNF98, SLC28A2, GRM8, RAD51D, ANKRD30B, CRPPA, RP1-217P22.2, IL12RB1, CCDC150, SLC47A1, AL049794.1, ATG10, RP11-484L7.1, NR5A2, PCDHB16, TNR, SPATA33, RP5-1198O20.5, TSLIG3C, SHE, RGSL1, ZBTB8A, RP11-483G21.3,
CACNG8, ZNF284, SNTN, FFAR2, KCNV1, IBA57, CACNA1A, CDH7, ZNF835, ZNF724, RNF125, AL365202.1, FUT1, C2orf81, SLC4A8, DRC8, ZNF793, ZNF85, LINC00933, TCF23, DNAH3, DLEU1, SPINK9, DDX25, OPRM1,
NMNAT1, PDP2, GABRA1, SVOP, FCRL2, PAAF1, GNRHR2, ZNF527, ATCAY, SNX27, CLLU1, PTCHD1, AL360294.1, ZNF774, ZNF729, ZIM3, ZNF665, ACTG1P9, PGBD4, HMGB1P8, LLNLF-187D8.1, RP5-1000K24.2, TERB1, PTGES3L, ZNF619,
ZNF225, KCNE1, MRPS17P1, RP11-586D19.1, AC010091.1, CTB-167G5.6, ZNF490, PXMP4, RP11-229P13.2, SSX2B, ZNF268, DRAXIN, ZNF347, GINS3, PINLYP, MAPKAPK5, TSPAN10, SCN1A, RPGRIP1L, CHST6, PRR3, MMS22L, RP11-44F14.1, FOXL2NB, ZNF723,
CTD-2521M24.4, CTD-2547L16.3, ZNF675, EFCAB11, TMEM236, ZNF843, TOGARAM2, SLC25A53, SMC1B, DBX2, AC008132.13, ZNF383, TPRXL, KLRK1, RALGPS2, IGSF1, OR7E94P, MCF2L2, CYP27C1, ZNF788P, SSX3, RP11-286N22.8, CABP4, AS3MT, LIN28A,
GSDMA, RP11-307A17.2, SLC5A5, RPS6KA5, FCAR, RP11-722G7.1, AC012454.4, ZNF829, SSX2, ZNF620, REDIC1, TFAP4, WNT9B, C12orf60, VIL1, LRTOMT, DOK6, ANGEL2, AARD, RENBP, CTB-134H23.3, BCL2L14, KIF19, FOXI3, CCDC30,
RP11-2I17.1, ANKRD26P1, SV2C, DNAAF4, CD3G, PCDHA4, NIBAN3, ATP6V0A2, RHD, CCDC157, EPPIN, CTD-2245F17.3, SLC9A4, DCDC1, CYP20A1, SLC14A2, ZNF850, ZNF566, SLC6A4, TMEM105, AP002962.1, STRC, KIAA2012, ABCB5, CCNB3P1,
GOLGA6L22, GPLD1, THAP6, SPEF2, WDR17, EYS, RASA4CP, TTC16, SRGAP2B, ZNF789, MAB21L3, GUCY1A2, POU5F1P4, UBE2L5, ALG14, MIOX, ARL11, FAM111B, PRDM7, ZNF568, ZNF726, HCAR1, UBXN2A, RP5-859M6.1, TMEM116
